Positive regulators of sevenless signaling pathway (SEVL-P)
Drosophila melanogaster, FlyBase signaling pathways

Identifier: FBgg0000938
Parent terms: subgroup of Sevenless signaling pathway (SEVL)

Members (8):
- Dab (Disabled)
- mask (multiple ankyrin repeats single KH domain)
- PDZ-GEF (PDZ domain-containing guanine nucleotide exchange factor)
- Rap1 (Rap1 GTPase)
- spg (sponge)
- Src42A (Src oncogene at 42A)
- Src64B (Src oncogene at 64B)
- Usp47 (Ubiquitin specific protease 47)
